microRNA set: Rlim
Species: Mus musculus
Database: miEAA, NPInter mature

microRNAs (13):
mmu-miR-125a-3p, mmu-miR-17-3p, mmu-miR-20b-3p, mmu-miR-294-3p, mmu-miR-29a-3p, mmu-miR-29b-3p, mmu-miR-29c-3p, mmu-miR-325-3p, mmu-miR-425-3p, mmu-miR-489-3p, mmu-miR-541-5p, mmu-miR-544-3p, mmu-miR-770-3p
